# GO0051481 reduction of cytosolic calcium ion concentration

Organism: Rattus norvegicus
Source: miEAA, miRWalk GO mature

microRNAs (1):
rno-miR-1-3p
